Decreased IgG2a Level MP:0008496
Mus musculus, Enrichr library MGI Mammalian Phenotype Level 4 2024

Set type: genes associated with a phenotype
Resource: http://www.informatics.jax.org/

Genes (64):
- Rasgrp3 (RAS, guanyl releasing protein 3)
- Cxcl10 (C-X-C motif chemokine ligand 10)
- Spib (Spi-B transcription factor (Spi-1/PU.1 related))
- Pik3cd (phosphatidylinositol-4,5-bisphosphate 3-kinase catalytic subunit delta)
- Aicda (activation-induced cytidine deaminase)
- Sh2d1a (SH2 domain containing 1A)
- Tnf (tumor necrosis factor)
- Atm (ataxia telangiectasia mutated)
- Lta (lymphotoxin A)
- Sash3 (SAM and SH3 domain containing 3)
- Bcl6 (B cell leukemia/lymphoma 6)
- Cd19 (CD19 antigen)
- Rftn1 (raftlin lipid raft linker 1)
- Ticam1 (TIR domain containing adaptor molecule 1)
- Npy1r (neuropeptide Y receptor Y1)
- Tnfrsf13c (tumor necrosis factor receptor superfamily, member 13c)
- Tnfsf15 (tumor necrosis factor (ligand) superfamily, member 15)
- Fcer1g (Fc receptor, IgE, high affinity I, gamma polypeptide)
- Pdcd1lg2 (programmed cell death 1 ligand 2)
- Cd83 (CD83 antigen)
- Il21r (interleukin 21 receptor)
- Dusp4 (dual specificity phosphatase 4)
- Hoxc4 (homeobox C4)
- Rnf168 (ring finger protein 168)
- Skap2 (src family associated phosphoprotein 2)
- Gcnt3 (glucosaminyl (N-acetyl) transferase 3, mucin type)
- Bach2 (BTB and CNC homology, basic leucine zipper transcription factor 2)
- Tnfsf13 (tumor necrosis factor (ligand) superfamily, member 13)
- Cd36 (CD36 molecule)
- Retnlb (resistin like beta)
- Vav1 (vav guanine nucleotide exchange factor 1)
- Sppl2a (signal peptide peptidase like 2A)
- Ptgs2 (prostaglandin-endoperoxide synthase 2)
- Cr2 (complement receptor 2)
- Irf2 (interferon regulatory factor 2)
- Cd207 (CD207 antigen)
- Mybl1 (Myb proto-oncogene like 1)
- Tnfrsf9 (tumor necrosis factor receptor superfamily, member 9)
- Atf3 (activating transcription factor 3)
- Il23a (interleukin 23, alpha subunit p19)
- Pax5 (paired box 5)
- Itpkb (inositol 1,4,5-trisphosphate 3-kinase B)
- Rcan1 (regulator of calcineurin 1)
- Icosl (icos ligand)
- Cd40 (CD40 antigen)
- Il6st (interleukin 6 signal transducer)
- Cd79a (CD79A antigen (immunoglobulin-associated alpha))
- Cd274 (CD274 antigen)
- Ifnar2 (interferon (alpha and beta) receptor 2)
- Tnfaip8l2 (tumor necrosis factor, alpha-induced protein 8-like 2)
- Bcl3 (B cell leukemia/lymphoma 3)
- Hax1 (HCLS1 associated X-1)
- Syk (spleen tyrosine kinase)
- Ifng (interferon gamma)
- Tlr7 (toll-like receptor 7)
- Ighm (immunoglobulin heavy constant mu)
- Rel (Rel proto-oncogene, NFKB subunit)
- Pou2af1 (POU domain, class 2, associating factor 1)
- Ltb (lymphotoxin B)
- Nfkb2 (nuclear factor of kappa light polypeptide gene enhancer in B cells 2, p49/p100)
- Siglecg (sialic acid binding Ig-like lectin G)
- Map4k3 (mitogen-activated protein kinase kinase kinase kinase 3)
- Ifngr1 (interferon gamma receptor 1)
- Mavs (mitochondrial antiviral signaling protein)
